response to amitrole
Arabidopsis thaliana, Gene Ontology annotations

Any process that results in a change in state or activity of a cell or an organism (in terms of movement, secretion, enzyme production, gene expression, etc.) as a result of an amitrole stimulus.

Identifier: GO:0072722
Synonyms: response to 3-amino-1,2,4-triazole
Parent terms: is a response to nitrogen compound
Aspect: biological process
Evidence codes: IEP expression pattern

Genes annotated directly (1):
- CHI (chitinase): involved in, IEP PMID:12947053
